Organism: Arabidopsis thaliana
Source: Gene Ontology annotations
Aspect: biological process
Evidence codes: IBA biological aspect of ancestor

Genes annotated directly (2):
- AtPOT1a (Nucleic acid-binding, OB-fold-like protein): involved in, IBA
- AtPOT1b (Nucleic acid-binding, OB-fold-like protein): involved in, IBA

Further genes annotated to more specific terms (2):
- MDO1 (telomere-capping, CST complex subunit)
- WHY1 (ssDNA-binding transcriptional regulator)

GO term: regulation of telomere maintenance via telomerase
Any process that modulates the frequency, rate or extent of the addition of telomeric repeats by telomerase.
Identifier: GO:0032210
Parent terms: is a regulation of telomere maintenance via telomere lengthening; is a regulation of DNA biosynthetic process
Regulates: regulates telomere maintenance via telomerase
Child terms with annotated genes: negative regulation of telomere maintenance via telomerase (2); positive regulation of telomere maintenance via telomerase (1)
